antral
Homo sapiens, Harmonizome dataset GeneRIF Biological Term Annotations

Set type: biological term
Association: gene-biological term associations from literature-supported statements describing functions of genes
Measurement: association by literature curation

Genes (22):
- SFRP4 (secreted frizzled related protein 4)
- SLPI (secretory leukocyte peptidase inhibitor)
- TGFB1 (transforming growth factor beta 1)
- GAST (gastrin)
- INHA (inhibin subunit alpha)
- HEPH (hephaestin)
- TP53INP1 (tumor protein p53 inducible nuclear protein 1)
- TFF1 (trefoil factor 1)
- EDN1 (endothelin 1)
- LY96 (lymphocyte antigen 96)
- INHBA (inhibin subunit beta A)
- CYP19A1 (cytochrome P450 family 19 subfamily A member 1)
- SERPINA1 (serpin family A member 1)
- VEGFA (vascular endothelial growth factor A)
- TFF3 (trefoil factor 3)
- CXCL8 (C-X-C motif chemokine ligand 8)
- AMH (anti-Mullerian hormone)
- MPO (myeloperoxidase)
- INHBB (inhibin subunit beta B)
- HSPE1 (heat shock protein family E (Hsp10) member 1)
- TLR4 (toll like receptor 4)
- LHCGR (luteinizing hormone/choriogonadotropin receptor)
